ZNF329 (zinc finger protein 329)
Homo sapiens, ChEA3 tissue library, innate immunity

Content: genes co-expressed with the factor in samples of this tissue

Co-expressed genes (300):
ZNF264, ATP10B, ZNF91, ZNF785, ZNF419, LRRTM4, ZNF470, ZNF471, ZNF793, ZNF677, ZNF8, PCDHA4, ZFP30, ZNF568, DISP2, ZNF542P, LRIG2, ZNF320, ZSCAN30, ZNF529, FAM227A, ZNF549, CCDC180, C12orf76, CDKL5,
RPGRIP1L, RYR3, SCAI, HUNK, RIMKLA, ZNF445, AGO3, ODF2L, CCDC90B, ZNF347, GJC1, MBD5, PAAF1, ZNF37BP, CSPG4P12, ZFP14, GPALPP1, AK9, TRMT9B, DMD, ZNF605, TLCD2, ZNF483, ZNF766, RP1-283E3.4,
EPB41L4A, XKR4, TNRC6B, C1QTNF6, GTF2IRD2B, SVOP, CSTPP1, ZNF667, SSBP2, MIGA1, SLC29A4, C3orf70, CA14, LRRC49, DNAJC18, STK33, FTO, MORN3, SLC7A14, FBXL2, PLEKHH2, SPIRE2, RUFY2, IFT22, ZNF493,
TUT4, SLC35E2A, RHOJ, DPPA4, ZNF587, PLEKHG4B, INTU, DDX25, CTD-2554C21.2, UNC80, GTF2IRD2, CNKSR2, RNFT2, ZNF440, FGF13, NPHP1, ZNF714, ZNF738, ZBTB8A, NME7, LARGE1, TLCD5, TTC8, HIF3A, ZNF891,
GPR137C, GNAL, LRRC37BP1, CCDC30, MACROD2, TMEM67, SENP7, ZNF660, ORC4, PPIL6, EFHC1, DYNC2LI1, ZC3H14, CEP126, FAM161A, KPNA5, CDH8, RBMS3, BCLAF3, E2F5, LAMA1, KIF27, PLEKHA6, ADGRD2, MANSC1,
SYT5, SANBR, BAZ2B, MCF2L2, ZNF154, DNAL1, TTPAL, ESRRG, ZNF544, ZNF253, PRDM5, NALCN, AS3MT, CPT1C, SLC25A16, CFAP54, CCDC40, KCTD1, MAPKAPK5, ICA1L, PROX1, MTA3, CSMD1, TFDP2, PLCD4,
AP3B2, SLC35D4, INSYN1, CNTNAP3B, DNASE1, ASTN2, EML6, UBXN2A, RILPL1, ZNF260, DPF1, HECW1, VLDLR, SCUBE2, APPBP2, CLCC1, TACC2, TSPYL3, TUNAR, CSMD3, LSAMP, GABRG3, ARHGEF4, AMN1, ACTR3B,
PLCE1, DNMT3A, IFT81, ZNF850, DNAH10OS, CDH18, GARNL3, EYS, TCEANC2, SGSM1, RPAIN, TLCD3B, GPR173, FAR2P2, PATJ, EFCAB6, NOS1, C17orf75, DGKB, PCDHB11, TTLL7, SAMD5, CRB1, MSI1, RAB3B,
LCLAT1, ZFPM2, GPRASP3, GABRB3, SLC2A11, YIPF4, NEGR1, FAM234B, ZNF70, NAPG, DDX6, METTL6, ZNF558, ZNF829, PEX11A, ZBTB37, DNAAF4, SLC71A3P, AC025335.1, RAPGEF4, TBC1D32, LLNLF-187D8.1, BMS1P1, SLC4A8, HSD17B2,
ALG9, MAGI2, ARHGEF12, USP49, RP11-722G7.1, ZNF439, RP11-313J2.1, CDH7, CHRNA7, NKAPD1, ZNF814, KLHL7, GHR, ZNF426, HID1, RABL2B, ZNF431, RP11-111M22.2, GOLM2, RIMS2, SLCO1A2, CEP112, PTBP2, CFAP221, ZNF772,
CFAP300, ZNF610, ORC2, RP11-454F8.2, SLC37A3, DDHD2, USP54, PACRGL, DNAH14, RP11-307A17.2, TMEM130, KCNV1, MPPED2, BMPR1A, DENND2C, FAM228B, ZNF490, ATXN2, CPLANE1, SEZ6, GRM2, NTRK3, FER, RP11-124L9.2, PALMD,
CELF4, SREK1, PDE6A, TTC17, NHLRC2, ACVR2B, KLHL35, IGDCC3, ZNF778, ZSCAN18, ZNF383, TCTN2, RNF157, RP11-619A10.1, IFT38, TMEM106B, METTL14, CACNA1B, PRKG2, LIPG, TPD52L1, ABCA8, PTCHD1, NMUR1, MOBP
